MRPL32
Homo sapiens, Enrichr library huMAP

Set type: proteins that physically interact with the named protein or belong to its complex
Resource: http://proteincomplexes.org/

Genes (14):
- MRPL19 (mitochondrial ribosomal protein L19)
- MRPL21 (mitochondrial ribosomal protein L21)
- MRPL28 (mitochondrial ribosomal protein L28)
- MRPL34 (mitochondrial ribosomal protein L34)
- MRPL38 (mitochondrial ribosomal protein L38)
- MRPL4 (mitochondrial ribosomal protein L4)
- MRPL43 (mitochondrial ribosomal protein L43)
- MRPL47 (mitochondrial ribosomal protein L47)
- MRPL48 (mitochondrial ribosomal protein L48)
- MRPL52 (mitochondrial ribosomal protein L52)
- MRPL53 (mitochondrial ribosomal protein L53)
- MRPL54 (mitochondrial ribosomal protein L54)
- MRPL58 (mitochondrial ribosomal protein L58)
- MTERF3 (mitochondrial transcription termination factor 3)
